iModulon: FabT iModulon
Species: Streptococcus pyogenes
Database: iModulonDB, dataset modulome
Regulator: FabT
Category: Uncharacterized
Overlap with the known regulon: precision 93%, recall 100%
Method: independent component analysis of an RNA expression compendium
Expression variance explained: 2.12%

Member genes:
- phaB (SP5448_02055): enoyl-CoA hydratase [Lipid transport and metabolism]
- fabT (SP5448_02060): MarR family transcriptional regulator [Transcription]
- fabH (SP5448_02065): 3-oxoacyl-ACP synthase [Lipid transport and metabolism]
- acpP (SP5448_02070): acyl carrier protein [Function unknown]
- fabK (SP5448_02075): 2-nitropropane dioxygenase [Function unknown]
- fabD (SP5448_02080): ACP S-malonyltransferase [Lipid transport and metabolism]
- SP5448_02085: 3-ketoacyl-ACP reductase [Function unknown]
- fabF (SP5448_02090): 3-oxoacyl-ACP synthase [Lipid transport and metabolism]
- accB (SP5448_02095): acetyl-CoA carboxylase [Lipid transport and metabolism]
- fabZ (SP5448_02100): hydroxymyristoyl-ACP dehydratase [Lipid transport and metabolism]
- accC (SP5448_02105): acetyl-CoA carboxylase [Lipid transport and metabolism]
- accD (SP5448_02110): acetyl-CoA carboxylase subunit beta [Lipid transport and metabolism]
- accA (SP5448_02115): acetyl-CoA carboxylase subunit alpha [Lipid transport and metabolism]
- XK27_06930 (SP5448_09250): hypothetical protein [Defense mechanisms]
